GO term: regulation of mitotic cytokinesis
Species: Caenorhabditis elegans
Database: Gene Ontology annotations
Description: Any process that modulates the frequency, rate or extent of mitotic cytokinesis.
Identifier: GO:1902412
Synonyms: regulation of cytokinesis after mitosis
Parent terms: is a regulation of cytokinesis
Regulates: regulates mitotic cytokinesis
Child terms with annotated genes: regulation of mitotic cytokinetic process (6); positive regulation of mitotic cytokinesis (2)
Aspect: biological process
Evidence codes: IBA biological aspect of ancestor

Genes annotated directly (1):
- maph-9 (Protein maph-9): involved in, IBA

Further genes annotated to more specific terms (6):
- atx-2 (Ataxin-2 homolog;Sm domain-containing protein)
- klp-7 (Kinesin-like protein)
- pab-1 (Polyadenylate-binding protein)
- szy-20 (SUZ domain-containing protein;Suppressor of zyg-1 protein 20)
- tbg-1 (Tubulin gamma chain)
- zyg-1 (putative serine/threonine-protein kinase zyg-1)
